Organism: Aspergillus nidulans FGSC A4
Source: Gene Ontology annotations
Aspect: biological process
Evidence codes: IEA electronic annotation

Genes annotated directly (2):
- ANIA_06526 (leucine--tRNA ligase NAM2): involved in, IEA
- ANIA_03702 (leucine--tRNA ligase CDC60): involved in, IEA

GO term: leucyl-tRNA aminoacylation
The process of coupling leucine to leucyl-tRNA, catalyzed by leucyl-tRNA synthetase. The leucyl-tRNA synthetase is a class-I synthetase. The activated amino acid is transferred to the 2'-OH group of a leucine-accetping tRNA. The 2'-O-aminoacyl-tRNA will ultimately migrate to the 3' position via transesterification.
Identifier: GO:0006429
Parent terms: is a tRNA aminoacylation for protein translation
